# Myo10

Organism: Mus musculus
Source: miEAA, miRTarBase mature

microRNAs (8):
mmu-miR-541-5p, mmu-miR-124-3p, mmu-miR-149-5p, mmu-miR-17-5p, mmu-miR-340-5p, mmu-miR-15a-5p, mmu-miR-9-5p, mmu-miR-31-5p
